GO term: L-aspartate:2-oxoglutarate transaminase activity
Species: Pseudomonas aeruginosa PAO1
Database: Gene Ontology annotations
Description: Catalysis of the reaction: L-aspartate + 2-oxoglutarate = oxaloacetate + L-glutamate.
Identifier: GO:0004069
Synonyms: L-aspartate:2-oxoglutarate aminotransferase activity
Parent terms: is a amino acid transaminase activity
Aspect: molecular function
Evidence codes: IBA biological aspect of ancestor; IEA electronic annotation

Genes annotated directly (3):
- PA3139 (aspartate aminotransferase): enables, IEA
- phhC (aromatic amino acid aminotransferase): enables, IBA
- gdhB (NAD-specific glutamate dehydrogenase): enables, IEA
